# tumor necrosis factor-mediated signaling pathway (GO:0033209)

Organism: Rattus norvegicus
Source: miEAA, GO Annotations indirect mature

microRNAs (14):
rno-miR-132-3p rno-miR-146a-5p rno-miR-181a-5p rno-miR-199a-5p rno-miR-21-5p rno-miR-212-3p rno-miR-29a-3p rno-miR-30a-5p rno-miR-30b-5p rno-miR-30c-5p rno-miR-34a-5p rno-miR-351-3p rno-miR-378a-3p rno-miR-434-3p
